Relations of Homo sapiens CDC123 in MSigDB transcription factor motif sets, through Pathway Commons

CDC123 has its expression controlled by ELK1; GABPB1.